postnatal lethality, incomplete penetrance (part 2 of 2)
Mus musculus, Mouse Genome Informatics, Mammalian Phenotype annotations of single-gene genotypes

the appearance of lower than Mendelian ratios of organisms of a given genotype due to death of some, but not all of the organisms anytime between the neonatal period and weaning age (Mus: P1 to approximately 3 weeks of age)

Identifier: MP:0011086
Synonyms: juvenile lethality, incomplete penetrance; partial postnatal lethality
Parent terms: is a postnatal lethality; is a lethality during fetal growth through weaning, incomplete penetrance

Genes whose perturbation gives this phenotype, continued:
- Akap6: Akap6<tm1Jsco>/Akap6<tm1Jsco> PMID:16337591
- Ep300 (E1A binding protein p300): Ep300<tm1Pkb>/Ep300<tm1Pkb> PMID:12384703; Ep300<tm3Pkb>/Ep300<tm3Pkb> PMID:16237459
- Nfat5: Nfat5<tm1Rao>/Nfat5<tm1Rao> PMID:14983020
- Dppa4: Dppa4<tm1.1Hjf>/Dppa4<tm1.1Hjf> PMID:19332562
- Pdgfra: Pdgfra<tm13.1Sor>/Pdgfra<+> PMID:19217431
- Plac1: Plac1<tm1(KOMP)Vlcg>/Y PMID:22729990
- Gcgr: Gcgr<tm1Mjch>/Gcgr<tm1Mjch> PMID:12552113
- Sox3: Sox3<tm1Rlb>/Y PMID:14981518
- Itpr1: Itpr1<tm1Tno>/Itpr1<tm1Tno> PMID:8538767
- Gpd2 (glycerol phosphate dehydrogenase 2, mitochondrial): Gpd2<tm1Lbr>/Gpd2<tm1Lbr> PMID:12093799
- Pomgnt1: Pomgnt1<tm1Stk>/Pomgnt1<tm1Stk> PMID:19114101
- Fshr: Fshr<tm1Saco>/Fshr<+> PMID:12135868
- Pax2: Pax2<1Neu>/Pax2<+> PMID:14603255
- Chst14: Chst14<tm1.1Msch>/Chst14<tm1.1Msch> PMID:23360803
- Il6st (interleukin 6 signal transducer): Il6st<tm1Ard>/Il6st<tm1Ard> PMID:11457894
- Tbx5: Tbx5<tm1Jse>/Tbx5<+> PMID:16870172
- Sh3rf2: Sh3rf2<tm1Zhxu>/Sh3rf2<tm1Zhxu> PMID:30540932; Sh3rf2<tm1Zhxu>/Sh3rf2<+> PMID:30540932
- Rora: Rora<sg>/Rora<sg> PMID:13912552; Rora<tmgc26>/Rora<tmgc26> PMID:20722722
- Maf: Maf<tm1Glm>/Maf<tm1Glm> PMID:10097114
- Celf1: Celf1<tm1Cba>/Celf1<tm1Cba> PMID:17130239
- Nrp2: Nrp2<tm1.2Mom>/Nrp2<tm1.2Mom> PMID:18657176
- Spry4: Spry4<tm1Ayos>/Spry4<tm1Ayos> PMID:17156747
- Galc: Galc<twi-5J>/Galc<twi-5J>
- Hoxc8: Hoxc8<tm1Phb>/Hoxc8<tm1Phb> PMID:1348969
- seb: seb/seb
- Slc12a2: Slc12a2<tm1Ges>/Slc12a2<tm1Ges> PMID:10480906
- Cfc1: Cfc1<tm1Mms>/Cfc1<tm1Mms> PMID:10521397
- Gnas: Gnas<tm4Lsw>/Gnas<+> PMID:15883378; Gnas<tm3Kel>/Gnas<+> PMID:19136628; Gnas<tm1Lsw>/Gnas<+> PMID:9671744; 2 more
- Kcnj1: Kcnj1<tm1Ges>/Kcnj1<tm1Ges> PMID:12122007
- Brca2: Brca2<tm1Cam>/Brca2<tm1Cam> PMID:9537225; Brca2<tm1Cbl>/Brca2<tm1Cbl> PMID:9398843
- Por: Por<tm1Cbk>/Por<+> PMID:11742006
- Hdac8: Hdac8<tm1.2Eno>/Y PMID:32800293
- Ahr: Ahr<tm1Gonz>/Ahr<tm1Gonz> PMID:7732381
- Gnal: Gnal<tm1Rax>/Gnal<tm1Rax> PMID:9459443
- Cebpa: Cebpa<tm1Kgx>/Cebpa<tm1Kgx> PMID:8798745; Cebpa<tm8.1Nerl>/Cebpa<tm8.1Nerl> PMID:18394553
- Surf1: Surf1<tm1Zev>/Surf1<tm1Zev> PMID:12566387
- Trp53: Trp53<tm1.1Tldo>/Trp53<tm1.1Tldo> PMID:23770245
- Slc52a3: Slc52a3<tm2a(KOMP)Wtsi>/Slc52a3<tm2a(KOMP)Wtsi> PMID:27272163
- sb: sb/sb
- Zfx: Zfx<tm1Dcp>/Zfx<+> PMID:9187153
- Vgf: Vgf<tm1Srjs>/Vgf<tm1Srjs> PMID:10433265
- Sirt1: Sirt1<tm1Fwa>/Sirt1<tm1Fwa> PMID:12960381; Sirt1<tm2.1Mcby>/Sirt1<tm2.1Mcby> PMID:22006156
- Tcf3: Tcf3<tm1Wein>/Tcf3<tm1Wein> PMID:8001124; Tcf3<tm1Cmu>/Tcf3<tm1Cmu> PMID:8001125; Tcf3<tm1Wein>/Tcf3<tm3Zhu> PMID:9584174
- Ppib: Ppib<Gt(RST139)Byg>/Ppib<Gt(RST139)Byg> PMID:24968150
- Col19a1: Col19a1<tm1Rmz>/Col19a1<tm1Rmz> PMID:15302855
- Dnajc6: Dnajc6<tm1Legr>/Dnajc6<tm1Legr> PMID:20160091; Dnajc6<tm1Legr>/Dnajc6<+> PMID:20160091
- Ywhaz (tyrosine 3-monooxygenase/tryptophan 5-monooxygenase activation protein, zeta polypeptide): Ywhaz<Gt(OST405390)Lex>/Ywhaz<Gt(OST405390)Lex> PMID:22124272; Ywhaz<Gt(OST432062)Lex>/Ywhaz<Gt(OST432062)Lex> PMID:22124272
- Ntrk1 (neurotrophic tyrosine kinase, receptor, type 1): Ntrk1<tm1Bbd>/Ntrk1<tm1Bbd> PMID:8145823
- Npr2: Npr2<cn>/Npr2<cn> PMID:5713631; Npr2<slw>/Npr2<slw> PMID:20616347
- Hsd11b2: Hsd11b2<tm1Yko>/Hsd11b2<tm1Yko> PMID:10074485
- Krt14: Krt14<tm1Efu>/Krt14<tm1Efu> PMID:7539810
- Tor1a: Tor1a<tm1Calak>/Tor1a<tm1Calak> PMID:27168150
- Gpi1: Gpi1<b-m1Neu>/Gpi1<b-m1Neu> PMID:2344351; Gpi1<b-m2Neu>/Gpi1<b-m2Neu> PMID:2344351
- Chy7: Chy7/Chy7<+>
- Fam20c: Fam20c<tm1Lex>/Fam20c<tm1Lex> PMID:22732358
- Tba: Tba/Tba<+>
- Rps12: Rps12<em1.1Nbakr>/Rps12<+> PMID:37272618
- Ccser2: Ccser2<em1Skpk>/Ccser2<em1Skpk> PMID:36795749
- Atox1: Atox1<Gt(IRESBetageo)3Pgr>/Atox1<Gt(IRESBetageo)3Pgr> PMID:11391006
- Ppargc1b: Ppargc1b<tm1.1Rev>/Ppargc1b<tm1.1Rev> PMID:17360356
- Rock1: Rock1<tm1Sna>/Rock1<tm1Sna> PMID:15753128
- Npas3: Npas3<tm1Mesu>/Npas3<tm1Mesu> PMID:19581591
- Arx: Arx<tm5Kki>/Y PMID:28602636; Arx<tm4Kki>/Y PMID:28602636
- Sorbs2: Sorbs2<tm1.2Gfng>/Sorbs2<tm1.2Gfng> PMID:26888934
- Lpin1: Lpin1<fld>/Lpin1<fld> PMID:2050689
- Lhx8: Lhx8<tm1Lmgd>/Lhx8<tm1Lmgd> PMID:29329412
- Lgi4: Lgi4<clp>/Lgi4<clp> PMID:1652607
- Csf2: Csf2<tm1Ard>/Csf2<tm1Ard> PMID:9915988
- Jag1: Jag1<Ndr>/Jag1<Ndr> PMID:29162437
- Apaf1: Apaf1<fog>/Apaf1<fog> PMID:9216040
- Star: Star<tm1Klp>/Star<tm1Klp> PMID:9326645
- Gabra2: Gabra2<tm1.1Geh>/Gabra2<tm1.1Geh> PMID:20807777
- Rad9b: Rad9b<tm1Lieb>/Rad9b<+> PMID:20842695
- Cdkn1c: Cdkn1c<tm1Kat>/Cdkn1c<tm1Kat> PMID:10731669; Cdkn1c<tm1Sje>/Cdkn1c<+> PMID:9144284
- Lrpap1: Lrpap1<tm1Vln>/Lrpap1<tm1Vln> PMID:10529267
- Nkx2-3: Nkx2-3<tm1Hha>/Nkx2-3<tm1Hha> PMID:10207146; Nkx2-3<tm1Rph>/Nkx2-3<tm1Rph> PMID:10926756
- Nek1: Nek1<kat>/Nek1<kat> PMID:9070925
- Hoxb2: Hoxb2<tm1Fmr>/Hoxb2<tm1Fmr> PMID:10230789
- Defb1: Defb1<tm1Jmw>/Defb1<tm1Jmw> PMID:12010999
- Cftr: Cftr<tm1Cam>/Cftr<tm1Cam> PMID:1355249; Cftr<tm1Unc>/Cftr<tm1Unc> PMID:8605891; Cftr<tm1Unc>/Cftr<tm1Unc> PMID:1380723; 11 more
- Tinagl1 (tubulointerstitial nephritis antigen-like 1): Tinagl1<tm1.1Maru>/Tinagl1<tm1.1Maru> PMID:26522507
- Nppc: Nppc<tm1Yog>/Nppc<tm1Yog> PMID:11259675
- Shisa2: Shisa2<tm1Sia>/Shisa2<tm1Sia> PMID:17481602
- Spry1: Spry1<tm1.1Jdli>/Spry1<tm1.1Jdli> PMID:15691764
- Adcyap1r1: Adcyap1r1<tm1.1Gsc>/Adcyap1r1<tm1.1Gsc> PMID:11466423; Adcyap1r1<tm1Bbt>/Adcyap1r1<tm1Bbt> PMID:10792006
- Tut4: Tut4<Gt(RRR277)Byg>/Tut4<Gt(RRR277)Byg> PMID:23209448
- Scn8a: Scn8a<med-jo2J>/Scn8a<med-jo2J>
- l4Jus25: l4Jus25/l4Jus25 PMID:19267930
- Hopx: Hopx<tm1.1Joe>/Hopx<tm1.1Joe> PMID:16510470
- Trip13: Trip13<Gt(RRB047)Byg>/Trip13<Gt(RRB047)Byg> PMID:17696610
- Hbb (hemoglobin beta chain complex): Hbb<d3th>/Hbb<d3th> PMID:6313205; Hbb<d4>/Hbb<d4> PMID:3839762
- Rbl1: Rbl1<tm1Mru>/Rbl1<tm1Mru> PMID:16271529
- Heg1: Heg1<tm1Mlkn>/Heg1<tm1Mlkn> PMID:19151727
- Apc: Apc<tm1Rfo>/Apc<tm1Rfo> PMID:10346819
- Sgpp1: Sgpp1<tm1(KOMP)Vlcg>/Sgpp1<tm1(KOMP)Vlcg> PMID:23637227
- E2f4: E2f4<tm1Lees>/E2f4<tm1Lees> PMID:10983976; E2f4<tm1Jrn>/E2f4<tm1Jrn> PMID:10983977
- Esrrg: Esrrg<tm1Sjda>/Esrrg<tm1Sjda> PMID:23540940
- Kcmf1: Kcmf1<Gt(XE080)Byg>/Kcmf1<Gt(XE080)Byg> PMID:20473331
- Tnni2: Tnni2<tm1Sgao>/Tnni2<tm1Sgao> PMID:25340332
- Traf2: Traf2<tm1Mak>/Traf2<tm1Mak> PMID:9390694
- Prdm1: Prdm1<tm1.1Clme>/Prdm1<tm1.1Liz> PMID:19737919
- Hoatz: Hoatz<em1Seta>/Hoatz<em1Seta> PMID:32248064
- Gata1: Gata1<tm2Sho>/Gata1<tm2Sho> PMID:12149188; Gata1<tm2Sho>/Y PMID:12149188
- Nr1d1: Nr1d1<tm1.2Rev>/Nr1d1<tm1.2Rev> PMID:22460952
- Tia1: Tia1<tm1Andp>/Tia1<tm1Andp> PMID:10921895
- Vamp8: Vamp8<tm1Hong>/Vamp8<tm1Hong> PMID:15363411; Vamp8<tm1.1Hong>/Vamp8<tm1.1Hong> PMID:19841070
- Ptpn2: Ptpn2<tm1Mtr>/Ptpn2<tm1Mtr> PMID:22590589
- Pkd1l1: Pkd1l1<tm1Lex>/Pkd1l1<tm1Lex> PMID:20080492
- Gpc3: Gpc3<tm1Fil>/Y PMID:10402475; Gpc3<tm1Arge>/Gpc3<tm1Arge> PMID:11846487; Gpc3<tm1Arge>/Y PMID:11846487; 1 more
- Bdkrb2: Bdkrb2<tm1Jfh>/Bdkrb2<tm1Jfh> PMID:11015607
- Snrpn: Snrpn<tm1Rsnk>/Snrpn<+> PMID:16368707; Snrpn<tm2Cbr>/Snrpn<+> PMID:16368707
- Mgrn1 (mahogunin, ring finger 1): Mgrn1<md-nc>/Mgrn1<md-nc> PMID:17075880; Mgrn1<md-2J>/Mgrn1<md-2J> PMID:17075880
- Smarca4: Smarca4<tm1Mag>/Smarca4<+> PMID:11163203
- Elf3: Elf3<tm1Pjh>/Elf3<tm1Pjh> PMID:11984530
- Slc39a4: Slc39a4<tm1Gka>/Slc39a4<+> PMID:17483098
- Tcf12: Tcf12<tm2Zhu>/Tcf12<tm2Zhu> PMID:10958665
- Selenop: Selenop<tm1Rfb>/Selenop<tm1Rfb> PMID:12574155
- Edn3: Edn3<tm1Ywa>/Edn3<tm1Ywa> PMID:8001160; Edn3<tmgc48>/Edn3<tmgc48> PMID:17516928
- Zfhx3: Zfhx3<tm1.2Jtd>/Zfhx3<+> PMID:22644989
- Haglr: Haglr<tm1Vlcg>/Haglr<tm1Vlcg> PMID:24381249
- Cpeb2: Cpeb2<tm1.2Yshu>/Cpeb2<tm1.2Yshu> PMID:27810937
- Mboat7: Mboat7<tm1Arai>/Mboat7<tm1Arai> PMID:23097495; Mboat7<tm1a(KOMP)Wtsi>/Mboat7<tm1a(KOMP)Wtsi> PMID:23472195
- F2rl1: F2rl1<tm1Bpd>/F2rl1<tm1Bpd> PMID:9918574
- Serpinc1: Serpinc1<tm1Dwr>/Serpinc1<tm1Dwr> PMID:14592998
- Krt4: Krt4<Bcc1>/Krt4<Bcc1> PMID:16858417
- Bsg: Bsg<tm1Tmu>/Bsg<tm1Tmu> PMID:9501026
- Tfcp2l1: Tfcp2l1<Gt(pLSABetageo)1Sjt>/Tfcp2l1<Gt(pLSABetageo)1Sjt> PMID:17079272
- Slc4a2: Slc4a2<tm1Ges>/Slc4a2<tm1Ges> PMID:15123620
- Fgf8: Fgf8<tm2.1Jyhl>/Fgf8<tm2.1Jyhl> PMID:19968985
- Fgf3: Fgf3<tm1Mrc>/Fgf3<tm1Mrc> PMID:17855431
- Magoh: Magoh<Mos2>/Magoh<+> PMID:20364144; Magoh<Gt(AG0150)Wtsi>/Magoh<+> PMID:20364144; Magoh<Gt(AT0027)Wtsi>/Magoh<+> PMID:20364144
- Ednrb: Ednrb<s-1Chlc>/Ednrb<s-1Chlc> PMID:2304907
- Gprc5b: Gprc5b<tm1Yhir>/Gprc5b<tm1Yhir> PMID:21840300
- Neb: Neb<tm1Slbt>/Neb<tm1Slbt> PMID:16902413
- Mcrip1: Mcrip1<tm1(KOMP)Vlcg>/Mcrip1<tm1(KOMP)Vlcg> PMID:31240265
- Gabbr1: Gabbr1<tm1Pngl>/Gabbr1<tm1Pngl> PMID:11414794
- Cybb: Cybb<tm1Din>/? PMID:32655758
- Lep: Lep<ob>/Lep<ob> PMID:25144618
- Kat6b: Kat6b<Gt(pKC199)1Pgr>/Kat6b<Gt(pKC199)1Pgr> PMID:10821753
- Cbx3: Cbx3<tm1Pbs>/Cbx3<tm1Pbs> PMID:20423503
- Slc26a3: Slc26a3<tm1Sole>/Slc26a3<tm1Sole> PMID:17001077
- Cdo1: Cdo1<tm1.1Mhst>/Cdo1<tm1.1Mhst> PMID:21693692
- Fbxo22: Fbxo22<em1Mkt>/Fbxo22<em1Mkt> PMID:26868148
- Kitl: Kitl<Sl-18H>/Kitl<+>; Kitl<Sl-36R>/Kitl<Sl-36R> PMID:12242245; Kitl<Sl-39R>/Kitl<Sl-39R> PMID:12242245
- Foxl2 (forkhead box L2): Foxl2<tm1Tre>/Foxl2<tm1Tre> PMID:14736745; Foxl2<tm1Gpil>/Foxl2<tm1Gpil> PMID:15056605
- Cnpy3: Cnpy3<tm1Kmiy>/Cnpy3<tm1Kmiy> PMID:17998391
- Plagl1: Plagl1<tm1Jour>/Plagl1<+> PMID:17084362; Plagl1<Gt(OST181461)Lex>/Plagl1<Gt(OST181461)Lex> PMID:20167925
- Mfsd2a: Mfsd2a<tm1Dls>/Mfsd2a<tm1Dls> PMID:23209793
- Recql4: Recql4<tm1Abe>/Recql4<tm1Abe> PMID:12915449
- Shox2: Shox2<tm2.1(SHOX_a)Ypc>/Shox2<tm2.1(SHOX_a)Ypc> PMID:21454626
- Hoxc4: Hoxc4<tm1Mrc>/Hoxc4<tm1Mrc> PMID:8660891
- Gpr4: Gpr4<tm1Witt>/Gpr4<tm1Witt> PMID:17145776
- Ifitm5: Ifitm5<tm1Nha>/Ifitm5<tm1Nha> PMID:20838829
- Shank2: Shank2<tm1.1Tmb>/Shank2<tm1.1Tmb> PMID:22699619; Shank2<tm1.1Tmb>/Shank2<+> PMID:22699619
- Tubb4b: Tubb4b<tm2b(EUCOMM)Wtsi>/Tubb4b<tm2b(EUCOMM)Wtsi> PMID:38031972
- Maml1: Maml1<tm1Mkit>/Maml1<tm1Mkit> PMID:17535917
- Gdf6: Gdf6<tm1Kng>/Gdf6<tm1Kng> PMID:12606286
- Cep55: Cep55<tm1a(EUCOMM)Hmgu>/Cep55<tm1a(EUCOMM)Hmgu> PMID:32269212
- Tph2: Tph2<tm1Pasq>/Tph2<tm1Pasq> PMID:23007167; Tph2<tm2.2Pasq>/Tph2<tm2.2Pasq> PMID:26291320
- Lmo7: Lmo7<tm1Tilg>/Lmo7<tm1Tilg> PMID:12761045
- crsp: crsp/crsp PMID:11353515
- Rassf9 (Ras association (RalGDS/AF-6) domain family (N-terminal) member 9): Rassf9<Tg(PDLIM7*)2Cml>/Rassf9<Tg(PDLIM7*)2Cml> PMID:21445300
- Ppm1l: Ppm1l<tm1Tkoba>/Ppm1l<tm1Tkoba> PMID:27680501
- Mir205: Mir205<tm1.2Mtm>/Mir205<tm1.2Mtm> PMID:24116130
- Klf1: Klf1<Nan>/Klf1<+> PMID:19409822
- Ift88: Ift88<Tg737Rpw>/Ift88<Tg737Rpw> PMID:8191288
- Clcn7: Clcn7<tm1Tjj>/Clcn7<tm1Tjj> PMID:11207362; Clcn7<tm2Tjj>/Clcn7<tm2Tjj> PMID:11207362
- Picalm: Picalm<tm1Towa>/Picalm<tm1Towa> PMID:22363754
- Gabra1: Gabra1<tm2.1Geh>/Gabra1<+> PMID:15660664
- 3425401B19Rik: 3425401B19Rik<em1Liyu>/3425401B19Rik<em1Liyu> PMID:38950288
- Alk: Alk<tm2.1Ics>/Alk<tm2.1Ics> PMID:24811761
- Sack1h: Fam83h<tm1.1Jpsi>/Fam83h<tm1.1Jpsi> PMID:26788537
- Rb1 (RB transcriptional corepressor 1): Rb1<tm1Tyj>/Rb1<+> PMID:24662053
- l4Jus30: l4Jus30/l4Jus30 PMID:19267930
- Braf: Braf<tm1Bbd>/Braf<+> PMID:21383153
- Notum (notum palmitoleoyl-protein carboxylesterase): Notum<Gt(OST172035)Lex>/Notum<Gt(OST172035)Lex> PMID:26926082
- Etv5: Etv5<sco>/Etv5<sco> PMID:24204802
- Dcx (doublecortin): Dcx<tm1Caw>/Y PMID:12196578
- Ube2j1 (ubiquitin-conjugating enzyme E2J 1): Ube2j1<tm1.2Hpl>/Ube2j1<tm1.2Hpl> PMID:25320092
- Slc7a10: Slc7a10<tm1Dgen>/Slc7a10<tm1Dgen> PMID:16026768
- Pik3ca: Pik3ca<tm1Jdo>/Pik3ca<tm1Jdo> PMID:17540175
- Fryl: Fryl<Gt(Ayu21-T312)Imeg>/Fryl<Gt(Ayu21-T312)Imeg> PMID:29409347
- Plcb4: Plcb4<tm1Hssh>/Plcb4<tm1Hssh> PMID:9305844
- Pde4d: Pde4d<tm1Mct>/Pde4d<tm1Mct> PMID:10518565; Pde4d<tm2Mct>/Pde4d<tm2Mct> PMID:10518565
- Foxl1: Foxl1<tm1Khk>/Foxl1<tm1Khk> PMID:9203584
- Spi1: Spi1<tm1Rpd>/Spi1<tm1Rpd> PMID:17588474; Spi1<tm1Rpd>/Spi1<tm1Rpd> PMID:18354487
- Araf: Araf<tm1Mmc>/Araf<tm1Mmc> PMID:8805280; Araf<tm1Mmc>/Y PMID:8805280
- Nfe2: Nfe2<tm1Sho>/Nfe2<tm1Sho> PMID:7774011
- Eps15l1: Eps15l1<tm1.1Noff>/Eps15l1<tm1.1Noff> PMID:30692166
- Fbxl12: Fbxl12<tm1Kei>/Fbxl12<tm1Kei> PMID:26124079
- Fam20a: Fam20a<tm1Lex>/Fam20a<+> PMID:22732358
- Atn1: Atn1<tm1Rexu>/Atn1<tm1Rexu> PMID:19681162
- Hoxb1: Hoxb1<tm1Mrc>/Hoxb1<tm1Mrc> PMID:8898234; Hoxb1<tm2Mrc>/Hoxb1<tm2Mrc> PMID:8898234; Hoxb1<tm8(Hoxa1)Mrc>/Hoxb1<tm8(Hoxa1)Mrc> PMID:16890163
- Fancd2: Fancd2<em1Tzh>/Fancd2<em1Tzh> PMID:31078270
- Mirc55: Mirc55<tm1.1Eno>/Mirc55<tm1.1Eno> PMID:18694565
- Elk3: Elk3<tm1Wlyk>/Elk3<tm1Wlyk> PMID:11566878; Elk3<tm1.2Ics>/Elk3<tm1.2Ics> PMID:25203538
- Phf2: Phf2<tm1.1Yima>/Phf2<tm1.1Yima> PMID:23274892
- Nin (ninein): Nin<tm1d(EUCOMM)Hmgu>/Nin<tm1d(EUCOMM)Hmgu> PMID:30923192
- Tbp: Tbp<tm1.1Ees>/Tbp<tm1.1Ees> PMID:12150996
- Id4: Id4<tm1Fsky>/Id4<tm1Fsky> PMID:15882580
- Bace1: Bace1<tm1Psa>/Bace1<tm1Psa> PMID:15987683; Bace1<tm2Psa>/Bace1<tm2Psa> PMID:15987683
- Ank1: Ank1<Rbc2>/Ank1<Rbc2> PMID:19179303; Ank1<M1Wlst>/Ank1<M1Wlst> PMID:21193012
- Nrdc: Nrdc<tm1Eiin>/Nrdc<tm1Eiin> PMID:19935654
- Bscl2: Bscl2<tm1.1Lchan>/Bscl2<tm1.1Lchan> PMID:22269949
- Nr2f2: Nr2f2<tm1Tsa>/Nr2f2<+> PMID:10215630
- Flrt2 (fibronectin leucine rich transmembrane protein 2): Flrt2<tm1Rob>/Flrt2<tm1Rob> PMID:21350012
- Adam12: Adam12<tm1Asf>/Adam12<tm1Asf> PMID:12482960
- Tsc1: Tsc1<tm1Chdl>/Tsc1<+> PMID:15888477
- Adcy3: Adcy3<tm1Drs>/Adcy3<tm1Drs> PMID:11055432
- Lif: Lif<tm1Stw>/Lif<tm1Stw> PMID:12591604
- Fgfr2 (fibroblast growth factor receptor 2): Fgfr2<tm3.1Cxd>/Fgfr2<+> PMID:18242159
- skp: skp/skp
- Glyr1: Glyr1<em1Dsr>/Glyr1<em1Dsr> PMID:35182466
- Prtg: Prtg<tm1.1Mjfn>/Prtg<tm1.1Mjfn> PMID:23744351
- Arb2a: Arb2a<Tg(Tyr)TpNpin>/Arb2a<Tg(Tyr)TpNpin> PMID:29311329
- Col17a1: Col17a1<tm1Shzu>/Col17a1<tm1Shzu> PMID:17322897; Col17a1<tm1Tiin>/Col17a1<tm1Tiin> PMID:22457199
- Foxn3: Foxn3<Gt(XE749)Byg>/Foxn3<Gt(XE749)Byg> PMID:20691664
- Mdfic: Mdfic<em1Nlh>/Mdfic<em2Nlh> PMID:35235341
- Cic: Cic<Gt(XE565)Byg>/Cic<Gt(XE565)Byg> PMID:22014525
- Chrna3: Chrna3<tm1Bay>/Chrna3<tm1Bay> PMID:10318955; Chrna3<tm1.1Hwrt>/Chrna3<tm1.1Hwrt> PMID:20128845
- Glra1: Glra1<spd-ot>/Glra1<spd-ot>
- Zfp423: Zfp423<tm1Reed>/Zfp423<tm1Reed> PMID:17524391
- Foxf1: Foxf1<em1Vvk>/Foxf1<+> PMID:31199666
- Gli2: Gli2<tm3(Gli1)Alj>/Gli2<tm3(Gli1)Alj> PMID:11748151
- Ap3d1: Ap3d1<mh>/Ap3d1<mh> PMID:4448900
- Cpeb4: Cpeb4<tm1a(EUCOMM)Wtsi>/Cpeb4<tm1a(EUCOMM)Wtsi> PMID:27381259
- Grin1: Grin1<Rgsc174>/Grin1<Rgsc174> PMID:20345915
- Drc4: Gas8<Gt(CH0760)Wtsi>/Gas8<Gt(CH0760)Wtsi> PMID:27472056
- Ets1: Ets1<tm2Jml>/Ets1<tm2Jml> PMID:9806641; Ets1<tm1Fwa>/Ets1<tm1Fwa> PMID:15384043
- Prss8 (serine protease 8 (prostasin)): Prss8<tm1.1Bug>/Prss8<Gt(IST10122F12)Tigm> PMID:24706745
- Hip1: Hip1<tm1Tsr>/Hip1<tm1Tsr> PMID:11604514
- Ebf2 (early B cell factor 2): Ebf2<tm1Reed>/Ebf2<tm1Reed> PMID:14993187
- Col5a2: Col5a2<tm1Rmz>/Col5a2<tm1Rmz> PMID:7704020
- Igf2r: Igf2r<tm2Arge>/Igf2r<+> PMID:8806828; Igf2r<tm1Arge>/Igf2r<+> PMID:8806828; Igf2r<tm2Arge>/Igf2r<tm2Arge> PMID:8806828; 1 more
- Plagl2 (pleiomorphic adenoma gene-like 2): Plagl2<tm1Wjmv>/Plagl2<tm1Wjmv> PMID:17983586
- Celf4: Celf4<tm1.2Frk>/Celf4<tm1.2Frk> PMID:21745337
- Cbx2: Cbx2<tm1Cim>/Cbx2<tm1Cim> PMID:9043087; Cbx2<tm1Ykf>/Cbx2<tm1Ykf> PMID:9641679
- Carm1: Carm1<tm1Mtb>/Carm1<+> PMID:12756295
- Ift56 (intraflagellar transport 56): Ift56<hop-hpy>/Ift56<hop-hpy> PMID:142347
- Kif19a (kinesin family member 19A): Kif19a<tm1Noh>/Kif19a<tm1Noh> PMID:23168168
- Col1a1 (collagen, type I, alpha 1): Col1a1<Aga2>/Col1a1<+> PMID:18248096; Col1a1<Aga2>/Col1a1<+> PMID:22589248
- Cyp7a1: Cyp7a1<tm1Rus>/Cyp7a1<tm1Rus> PMID:8663429
- Pts: Pts<tm1Thny>/Pts<tm1Thny> PMID:12734191
- Atf4: Atf4<tm1Tow>/Atf4<tm1Tow> PMID:11806972; Atf4<tm1Aki>/Atf4<tm1Aki> PMID:10096021
- Lats1: Lats1<tm1Tx>/Lats1<tm1Tx> PMID:9988269
- Aff1: Aff1<tm1Cim>/Aff1<tm1Cim> PMID:10887138
- Hoxa1: Hoxa1<tm1Rez>/Hoxa1<tm1Rez> PMID:15367676
- Akna: Akna<tm1Mak>/Akna<tm1Mak> PMID:21606955; Akna<tm2Mak>/Akna<tm2Mak> PMID:21606955
- Ppm1k: Ppm1k<tm1Yiwa>/Ppm1k<tm1Yiwa> PMID:19411760
- Bicd2: Bicd2<tm1.1Hgrd>/Bicd2<tm1.1Hgrd> PMID:24614806
- Prokr2: Prokr2<tm1Brd>/Prokr2<tm1Brd> PMID:17202262
- Dscaml1: Dscaml1<Gt(CC0772)Wtsi>/Dscaml1<Gt(CC0772)Wtsi> PMID:19945391
- Wdr1: Wdr1<Gt(XN462)Byg>/Wdr1<rede> PMID:17515402
- Dnm3os: Dnm3os<tm1Tkk>/Dnm3os<tm1Tkk> PMID:18985749
- Lbr: Lbr<Gt(XE569)Byg>/Lbr<Gt(XE569)Byg> PMID:18621876
- Chd7: Chd7<Gt(XK403)Byg>/Chd7<+> PMID:19855134
- hml: hml/hml PMID:21179397
- Runx1: Runx1<tm3(Runx3)Toku>/Runx1<tm3(Runx3)Toku> PMID:15713794; Runx1<tm4Spe>/Runx1<tm4Spe> PMID:17290219
- Hp (haptoglobin): Hp<tm1Skl>/Hp<tm1Skl> PMID:9731043
- Gba1: Gba1<tm1Rlp>/Gba1<tm1Rlp> PMID:11994410
- Aprt (adenine phosphoribosyl transferase): Aprt<tm1Dwm>/Aprt<tm1Dwm> PMID:8864750; Aprt<tm1Vri>/Aprt<tm1Vri> PMID:9776749
- Pkd2: Pkd2<tm1Tjwt>/Pkd2<tm1Tjwt> PMID:20862291
- Git1: Git1<tm1Bcb>/Git1<tm1Bcb> PMID:19273721; Git1<Gt(FHCRC-GT-S10-12C1)Sor>/Git1<Gt(FHCRC-GT-S10-12C1)Sor> PMID:21499268
- Kcna1: Kcna1<tm1Tem>/Kcna1<tm1Tem> PMID:20392939
- Lgr4 (leucine-rich repeat-containing G protein-coupled receptor 4): Lgr4<Gt(pU-21)1Kymm>/Lgr4<Gt(pU-21)1Kymm> PMID:17079737; Lgr4<Gt(pGT0TMpfs)1Wcs>/Lgr4<Gt(pGT0TMpfs)1Wcs> PMID:16406039
- bd (bradypneic): bd/bd PMID:893991
- Mcm4: Mcm4<chaos3>/Mcm4<Gt(RRE056)Byg> PMID:20838603
- Kit: Kit<W-19H>/Kit<+> PMID:6510711; Kit<Mhdasco5>/Kit<Mhdasco5> PMID:17612398
- Tk1: Tk1<tm1Vnd>/Tk1<tm1Vnd> PMID:12559842
- Gnai2: Gnai2<tm1Lbi>/Gnai2<tm1Lbi> PMID:7663509
- Sox2 (SRY (sex determining region Y)-box 2): Sox2<tm1Rlb>/Sox2<+> PMID:16932809
- Epas1: Epas1<tm1Fong>/Epas1<tm1Fong> PMID:10880563
- Mut1602: Mut1602/Mut1602<+>
- Mex3a: Mex3a<tm1.1(KOMP)Vlcg>/Mex3a<tm1.1(KOMP)Vlcg> PMID:32052574
- Arih2 (ariadne RBR E3 ubiquitin protein ligase 2): Arih2<tm1Mak>/Arih2<tm1Mak> PMID:23179078
- Rif1: Rif1<Gt(A045A01)Wrst>/Rif1<Gt(A045A01)Wrst> PMID:19948482
- Mir92-1: Mir92-1<tm1.1Sdim>/Mir92-1<tm1.1Sdim> PMID:24979655
- sevr: sevr/sevr
- Mark2: Mark2<tm1Hpw>/Mark2<tm1Hpw> PMID:11287624
- Mut1454: Mut1454/Mut1454<+>
- En1: En1<tm1Alj>/En1<tm1Alj> PMID:12832534
- Mrap: Mrap<tm1.2Geno>/Mrap<tm1.2Geno> PMID:29879378
- Trpm6: Trpm6<tm1.1Rws>/Trpm6<tm1.1Rws> PMID:19692351
- Postn: Postn<tm1Sjc>/Postn<tm1Sjc> PMID:16314533
- Sox10: Sox10<tm1Weg>/Sox10<+> PMID:11156606
- Ttc8 (tetratricopeptide repeat domain 8): Ttc8<tm1Reed>/Ttc8<tm1Reed> PMID:21646512
- Nek7: Nek7<tm1Mot>/Nek7<tm1Mot> PMID:20473324
- Fign: Fign<tm1Frk>/Fign<tm1Frk> PMID:11017077
- Gas2l3: Gas2l3<tm1d(EUCOMM)Hmgu>/Gas2l3<tm1d(EUCOMM)Hmgu> PMID:28698371
- Snap91: Snap91<tm1.1Tmar>/Snap91<tm1.1Tmar> PMID:26412491
- Smpd3: Smpd3<fro>/Smpd3<fro> PMID:6801109; Smpd3<fro>/Smpd3<fro> PMID:22945695
- Foxj1: Foxj1<tm1Bph>/Foxj1<tm1Bph> PMID:9739041
- Strada: Strada<em1Pbcr>/Strada<em1Pbcr> PMID:32457579
- Capn5: Capn5<tm1Nde>/Capn5<tm1Nde> PMID:14749380
- Bbs5: Bbs5<tm1a(EUCOMM)Wtsi>/Bbs5<tm1a(EUCOMM)Wtsi> PMID:33560420
- Atp7b: Atp7b<tm1Tcg>/Atp7b<tm1Tcg> PMID:10441329; Atp7b<tx-J>/Atp7b<tx-J>
- Nexn: Nexn<tm1.1Zhh>/Nexn<tm1.1Zhh> PMID:26659360
- Helt: Helt<tm1Wrst>/Helt<tm1Wrst> PMID:16968817
- Col3a1: Col3a1<tm1Jae>/Col3a1<tm1Jae> PMID:9050868
- Sox18: Sox18<Ra-Op>/Sox18<+>
- Cbfa2t2: Cbfa2t2<tm1Swh>/Cbfa2t2<tm1Swh> PMID:16227606
- Traf6: Traf6<tm1Mak>/Traf6<tm1Mak> PMID:10215628
- Scn5a: Scn5a<tm1Clhh>/Scn5a<+> PMID:16403066
- Nrp1: Nrp1<tm1.1Izac>/Nrp1<tm1.1Izac> PMID:24401374
- Smarcad1: Smarcad1<tm1Gos>/Smarcad1<tm1Gos> PMID:10415348
- Sema3a: Sema3a<tm1Mcf>/Sema3a<tm1Mcf> PMID:8849723
- Ehmt1: Ehmt1<tm1Bzhu>/Ehmt1<tm1Bzhu> PMID:25637356
- Actl6b: Actl6b<tm1Grc>/Actl6b<tm1Grc> PMID:17920018
- Rps27l (ribosomal protein S27-like): Rps27l<Gt(IST11658B7)Tigm>/Rps27l<Gt(IST11658B7)Tigm> PMID:25144937
- Ebp: Ebp<Td>/Ebp<+>
- Phf13: Phf13<Gt(XB691)Byg>/Phf13<Gt(XB691)Byg> PMID:21852425
- Tcf20: Tcf20<em1Jwji>/Tcf20<em1Jwji> PMID:32510763
- Clp1: Clp1<em1Slac>/Clp1<em2Slac> PMID:34548404
- Slc35c1: Slc35c1<tm1Cknr>/Slc35c1<tm1Cknr> PMID:17276979
- Kat2a: Kat2a<tm1Roth>/Kat2a<tm3Roth> PMID:18330926
- Ghr: Ghr<tm1Jjk>/Ghr<tm1Jjk> PMID:9371826
- Ercc1 (excision repair cross-complementing rodent repair deficiency, complementation group 1): Ercc1<tm1Jhjh>/Ercc1<tm1Jhjh> PMID:17183314
- Nfia: Nfia<tm1Rmg>/Nfia<tm1Rmg> PMID:10518556
- Cdon: Cdon<tm1Rsk>/Cdon<tm1Rsk> PMID:12620190; Cdon<tm2Rsk>/Cdon<tm2Rsk> PMID:12620190
- Aldh1a2: Aldh1a2<tm1Dll>/Aldh1a2<tm1Dll> PMID:12563036
- Cat3: Cat3<vl>/Cat3<vl> PMID:3209064
- Dyrk1a: Dyrk1a<tm1Mla>/Dyrk1a<+> PMID:12192061
- Agt: Agt<tm1Unc>/Agt<tm1Unc> PMID:7708716; Agt<tm1Afu>/Agt<tm1Afu> PMID:9507198
- Neurod4: Neurod4<tm1Kag>/Neurod4<tm1Kag> PMID:11032813
- Flnb: Flnb<Gt(RRF239)Byg>/Flnb<Gt(RRF239)Byg> PMID:17635842; Flnb<Gt(XD076)Byg>/Flnb<Gt(XD076)Byg> PMID:17606870
- Mdfi: Mdfi<tm1Krt>/Mdfi<tm1Krt> PMID:9799236
- Hoxd3: Hoxd3<tm1Mrc>/Hoxd3<tm1Mrc> PMID:7910549
- Micu1: Micu1<em#Fink>/Micu1<em#Fink> PMID:27477272
- Cbs: Cbs<tm1Unc>/Cbs<tm1Unc> PMID:7878023
- Slc9a1 (solute carrier family 9 (sodium/hydrogen exchanger), member 1): Slc9a1<swe>/Slc9a1<swe> PMID:9335342
- Hoxa5: Hoxa5<tm1Rob>/Hoxa5<tm1Rob> PMID:7901120; Hoxa5<tm1Rob>/Hoxa5<tm1Rob> PMID:9441679
- Jag2: Jag2<sm>/Jag2<sm>
- Casp9: Casp9<tm1Mak>/Casp9<tm1Mak> PMID:9708736
- Ovol1: Ovol1<tm1Efu>/Ovol1<tm1Efu> PMID:17049212
- Gja1: Gja1<tm4Kwi>/Gja1<tm4Kwi> PMID:15282340; Gja1<tm1.1Kwi>/Gja1<tm4Kwi> PMID:15282340; Gja1<tm2(Gjb1)Kwi>/Gja1<tm2(Gjb1)Kwi> PMID:10996788; 2 more
- Klf3: Klf3<tm1Merc>/Klf3<tm1Merc> PMID:18391014
- Myh10: Myh10<tm4Rsad>/Myh10<tm4Rsad> PMID:16481398
- Mest: Mest<tm1Masu>/Mest<+> PMID:9771709
- Pik3r1: Pik3r1<tm1Dfr>/Pik3r1<tm1Dfr> PMID:9888855
- Shtn1: Shtn1<tm1Nngk>/Shtn1<tm1Nngk> PMID:30082022
- Chd2: Chd2<Gt(RRBO46)Byg>/Chd2<+> PMID:16810678
- Musk: Musk<tm1.2Ics>/Musk<tm1.2Ics> PMID:25810523
- Odad3: Odad3<tm1b(EUCOMM)Hmgu>/Odad3<tm1b(EUCOMM)Hmgu> PMID:31383820
- Egr2 (early growth response 2): Egr2<tm1Pch>/Egr2<tm1Pch> PMID:7903221
- Brd4: Brd4<Gt(pGT1.8TM)ST132Nimr>/Brd4<+> PMID:11997514
- Ptgs2: Ptgs2<tm1Unc>/Ptgs2<tm1Unc> PMID:11158594
- Basp1: Basp1<tm1Crni>/Basp1<tm1Crni> PMID:10871284
- Hps1: Hps1<ep-7J>/Hps1<ep-7J>
- Slc9a6: Slc9a6<tm1Dgen>/Slc9a6<tm1Dgen> PMID:21964919
- Dnaaf2: Dnaaf2<tm1.1Mkis>/Dnaaf2<tm1.1Mkis> PMID:23525783
- Pparg: Pparg<tm1Auw>/Pparg<tm1Auw> PMID:14603033
- Ube3a: Ube3a<tm1Alb>/Ube3a<tm1Alb> PMID:9808466
- Gab1: Gab1<tm1Wbm>/Gab1<+> PMID:10995442
- Mgat2: Mgat2<tm1.1Jxm>/Mgat2<tm1.1Jxm> PMID:11805078
- Samd1: Samd1<tm1Pfi>/Samd1<+> PMID:36810619
- Tnks2: Tnks2<tm1Susm>/Tnks2<tm1Susm> PMID:16507985; Tnks2<tm1.1Susm>/Tnks2<tm1.1Susm> PMID:16507985; Tnks2<tm1.1Susm>/Tnks2<+> PMID:16507985
- Smc3: Smc3<tm1a(EUCOMM)Wtsi>/Smc3<+> PMID:23870131
- Adam19: Adam19<Gt(Betageo)1Bbl>/Adam19<Gt(Betageo)1Bbl> PMID:14673146; Adam19<tm1Asf>/Adam19<tm1Asf> PMID:14975714
- Usf2: Usf2<tm1Msw>/Usf2<tm1Msw> PMID:9520440
- Phf6: Phf6<tm1.2Avo>/Y PMID:32994169
